# PMC7204122-4623107.f1.docx-6-GABPA GABPA

Organism: Homo sapiens
Source: Enrichr library Rummagene transcription factors
Set type: gene sets mined from supplementary tables of open-access papers
Resource: https://rummagene.com/

Genes (57):
- GNS (glucosamine (N-acetyl)-6-sulfatase)
- GPAT2 (glycerol-3-phosphate acyltransferase 2, mitochondrial)
- GBE1 (1,4-alpha-glucan branching enzyme 1)
- GUCY1B1 (guanylate cyclase 1 soluble subunit beta 1)
- GNPDA1 (glucosamine-6-phosphate deaminase 1)
- GALNS (galactosamine (N-acetyl)-6-sulfatase)
- GRIK5 (glutamate ionotropic receptor kainate type subunit 5)
- GPR146 (G protein-coupled receptor 146)
- GGACT (gamma-glutamylamine cyclotransferase)
- GOLPH3L (golgi phosphoprotein 3 like)
- GPR160 (G protein-coupled receptor 160)
- GDAP1 (ganglioside induced differentiation associated protein 1)
- GTF2H3 (general transcription factor IIH subunit 3)
- GYPC (glycophorin C (Gerbich blood group))
- GOLT1B (golgi transport 1B)
- GIMAP4 (GTPase, IMAP family member 4)
- GPR153 (G protein-coupled receptor 153)
- GSTCD (glutathione S-transferase C-terminal domain containing)
- GOLIM4 (golgi integral membrane protein 4)
- GPR4 (G protein-coupled receptor 4)
- GLO1 (glyoxalase I)
- GPSM1 (G protein signaling modulator 1)
- GCOM1 (GCOM1, MYZAP-POLR2M combined locus)
- GPSM3 (G protein signaling modulator 3)
- MYZAP (myocardial zonula adherens protein)
- GLCCI1 (glucocorticoid induced 1)
- GTF2F2 (general transcription factor IIF subunit 2)
- GLIS3 (GLIS family zinc finger 3)
- GPALPP1 (GPALPP motifs containing 1)
- GIPC3 (GIPC PDZ domain containing family member 3)
- GGPS1 (geranylgeranyl diphosphate synthase 1)
- GEMIN2 (gem nuclear organelle associated protein 2)
- GINS1 (GINS complex subunit 1)
- GPR176 (G protein-coupled receptor 176)
- GINS4 (GINS complex subunit 4)
- GABRR2 (gamma-aminobutyric acid type A receptor subunit rho2)
- GFOD1 (Gfo/Idh/MocA-like oxidoreductase domain containing 1)
- POLR2M (RNA polymerase II subunit M)
- GALNT15 (polypeptide N-acetylgalactosaminyltransferase 15)
- GUCY1A2 (guanylate cyclase 1 soluble subunit alpha 2)
- GPR3 (G protein-coupled receptor 3)
- GAS6 (growth arrest specific 6)
- GDF3 (growth differentiation factor 3)
- GSDMC (gasdermin C)
- GPRIN3 (GPRIN family member 3)
- GEN1 (GEN1 structure-specific endonuclease)
- HASPIN (histone H3 associated protein kinase)
- GAL (galanin and GMAP prepropeptide)
- GRPEL2 (GrpE like 2, mitochondrial)
- GPAT3 (glycerol-3-phosphate acyltransferase 3)
- GINS2 (GINS complex subunit 2)
- GALNT12 (polypeptide N-acetylgalactosaminyltransferase 12)
- GCKR (glucokinase regulator)
- GPR155 (G protein-coupled receptor 155)
- GINS3 (GINS complex subunit 3)
- GNG11 (G protein subunit gamma 11)
- GPR137C (G protein-coupled receptor 137C)

Study: PMC7204122
